Gene list: cellular metal ion homeostasis (GO:0006875)
Species: Drosophila melanogaster
Database: FlyEnrichr library GO Biological Process 2018
Set type: genes annotated to a Gene Ontology biological process

Genes (30):
- SERCA (Sarco/endoplasmic reticulum Ca(2+)-ATPase)
- MTF-1 (Metal response element-binding Transcription Factor-1)
- Atpalpha (Na pump alpha subunit)
- CG12061 (uncharacterized protein)
- Letm1 (Leucine zipper and EF-hand containing transmembrane protein 1)
- zyd (zydeco)
- nrv1 (nervana 1)
- CG6230 (uncharacterized protein)
- CG5989 (uncharacterized protein)
- CG33932 (uncharacterized protein)
- MME1 (Mitochondrial Magnesium Exporter 1)
- Nckx30C (Nckx30C)
- nrv3 (nervana 3)
- CG11703 (uncharacterized protein)
- PMCA (plasma membrane calcium ATPase)
- CG45062 (uncharacterized protein)
- CG33310 (uncharacterized protein)
- JYalpha (JYalpha)
- CG45063 (uncharacterized protein)
- CG17167 (uncharacterized protein)
- Oamb (Octopamine receptor in mushroom bodies)
- Trpml (Transient receptor potential cation channel, mucolipin)
- Itpr (Inositol 1,4,5,-trisphosphate receptor)
- SPoCk (Secretory Pathway Calcium atpase)
- anne (anne boleyn)
- CG1090 (uncharacterized protein)
- CG5250 (uncharacterized protein)
- up (upheld)
- nrv2 (nervana 2)
- Stim (Stromal interaction molecule)
